Organism: Danio rerio
Source: ZFIN single-gene phenotypes, by affected structure or process
Aspect: biological process

Genes whose perturbation gives this phenotype (11):
- inpp5e (inositol polyphosphate-5-phosphatase E): (increased duration) AB/TU + MO1-inpp5e ZDB-PUB-121010-30
- rab3ip (RAB3A interacting protein (rabin3)): (decreased rate) WT + MO1-rab3ip ZDB-PUB-110131-38
- arl6 (ARF like GTPase 6): (decreased rate) WT + MO1-arl6 ZDB-PUB-100330-16
- bbs4 (Bardet-Biedl syndrome 4): (delayed) WT + MO3-bbs4 ZDB-PUB-170525-8
- cct2 (chaperonin containing TCP1, subunit 2 (beta)): (disrupted) WT + MO1-cct2 ZDB-PUB-100119-20
- rab11a (RAB11a, member RAS oncogene family): (decreased rate) WT + MO1-rab11a ZDB-PUB-110131-38
- exoc5 (exocyst complex component 5): (delayed) WT + MO1-exoc5 ZDB-PUB-150530-2
- mkks (MKKS centrosomal shuttling protein): (delayed) WT + MO3-mkks ZDB-PUB-170729-1
- cdc42 (cell division cycle 42): (delayed) WT + MO1-cdc42 ZDB-PUB-150530-2
- cfap418 (cilia and flagella associated protein 418): (delayed) WT + MO2-cfap418 ZDB-PUB-160325-8; (delayed) WT + MO1-cfap418 ZDB-PUB-160325-8
- cep131 (centrosomal protein 131): (delayed) WT + MO1-cep131 ZDB-PUB-170525-8

Phenotype: melanosome transport
The directed movement of melanosomes into, out of or within a cell, or between cells, by means of some agent such as a transporter or pore.
Identifier: GO:0032402
Parent terms: is a melanosome localization; is a establishment of melanosome localization; is a pigment granule transport
